Disease: Amyopathic Dermatomyositis
Species: Rattus norvegicus
Database: Rat Genome Database disease ontology annotations
Identifier: DOID:9005507
Synonyms: clinically amyopathic dermatomyositis
Parent terms: is a dermatomyositis
Evidence codes: ISO sequence orthology

Genes annotated directly (1):
- RT1-Ba (RT1 class II, locus Ba): ISO PMID:15067086; ISO PMID:18671865 | susceptibility, ISO PMID:8666549
